negative regulation of hair cycle (GO:0042636)
Homo sapiens, miEAA, GO Annotations indirect mature

microRNAs (1):
hsa-miR-124-3p
